cell communication
Drosophila melanogaster, Gene Ontology annotations

Any process that mediates interactions between a cell and its surroundings. Encompasses interactions such as signaling or attachment between one cell and another cell, between a cell and an extracellular matrix, or between a cell and any other aspect of its environment.

Identifier: GO:0007154
Parent terms: is a cellular process
Child terms with annotated genes: signal transduction (1115); cell-cell signaling (259); axon target recognition (13); cell communication by electrical coupling (1); transmission of nerve impulse (2)
Aspect: biological process
Further genes annotated only to more specific terms: 1273
Evidence codes: IDA direct assay; IEA electronic annotation; IMP mutant phenotype

Genes annotated directly (2):
- dco (discs overgrown): involved in, IMP PMID:2373260
- Inx2 (Innexin 2): involved in, IDA PMID:19038051

Genes annotated directly: involved in, IEA (9):
Abl C901 Calx CaMKII Delta put Ser wit wry
